Neutral lipid storage myopathy ORPHA:98908
Homo sapiens, Enrichr library Orphanet Augmented 2021

Set type: genes associated with a disease
Resource: http://www.orphadata.org/

Genes (101):
ABCD1, ABHD17A, AGPAT2, ARAF, ARHGDIA, ARRDC1, ARSA, ATG2A, ATG4D, ATP6V0C, BCL3, CAMTA2, CIC, CLCN7, CPTP, CRTC2, CSNK1D, CSNK1G2, CTDSP1, CTSD, D2HGDH, DGAT1, DNAJC4, DNM2, EML3,
FBRS, FBXW5, FHIP2B, FZR1, GLI4, GNB2, HDAC10, HSF1, IDUA, IKBKG, INAFM1, LMF2, LRCH4, LRP10, MAP2K2, MAP2K3, MAP2K7, MAP3K11, MBD6, MED15, MED16, MED25, MIB2, MKNK2, NAPRT,
NR1H2, OCEL1, OGFR, PGAP6, PNPLA2, PPDPF, PPP1R12C, PRR14, RAB11B, RARA, RELA, REXO1, RFNG, RFX1, RHOT2, RNF126, RNPEPL1, SAP25, SBNO2, SDF4, SELENOO, SHARPIN, SLC2A4RG, SLC38A10, SPPL2B,
SPSB3, SYVN1, TBC1D17, TCIRG1, TEPSIN, TICAM1, TMEM175, TMEM259, TMUB1, TP53I13, TRABD, TRIM8, TSC22D4, TYK2, UBALD1, UBALD2, ULK1, USF2, VPS51, VPS9D1, ZBTB7B, ZC3H3, ZFTRAF1, ZNF524, ZNF628,
ZNF865
